# iron-sulfur cluster assembly

Organism: Aspergillus nidulans FGSC A4
Source: Gene Ontology annotations
Aspect: biological process
Evidence codes: IBA biological aspect of ancestor; IEA electronic annotation; ISS sequence or structural similarity

The incorporation of iron and exogenous sulfur into a metallo-sulfur cluster.

Genes annotated directly (2):
- AN6010: involved in, IBA
- nar1 (iron-sulfur cluster assembly protein NAR1): involved in, IBA; ISS

Genes annotated directly: involved in, IBA; IEA (10):
- ANIA_01986 (ferroxidase)
- ANIA_02508 (cysteine desulfurase)
- ANIA_05953 (HesB/IscA family protein)
- ANIA_07525 (Mrp/NBP35 family ATP-binding protein)
- ANIA_10584 (LYR motif-containing protein)
- cfd1
- cia1 (iron-sulfur cluster assembly protein CIA1)
- dre2
- isa1 (Fe-binding Fe/S cluster assembly protein ISA1)
- nbp35 (Fe-S cluster-binding ATPase)

Genes annotated directly: involved in, IEA (7):
ANIA_04304, ANIA_01528, tah18, ANIA_00447, ANIA_01407, ANIA_08837, ANIA_04655

Further genes annotated to more specific terms (2):
ANIA_01469, ANIA_07567

Identifier: GO:0016226
Synonyms: iron-sulphur cluster assembly
Parent terms: is a metallo-sulfur cluster assembly
Child terms with annotated genes: [2Fe-2S] cluster assembly (5); [4Fe-4S] cluster assembly (3)
